# serotonin metabolic process

Organism: Gallus gallus
Source: Gene Ontology annotations
Aspect: biological process
Evidence codes: IBA biological aspect of ancestor

The chemical reactions and pathways involving serotonin (5-hydroxytryptamine), a monoamine neurotransmitter occurring in the peripheral and central nervous systems, also having hormonal properties.

Genes annotated directly (2):
- MAOA (monoamine oxidase A): involved in, IBA
- MAOB (monoamine oxidase B): involved in, IBA

Further genes annotated to more specific terms (4):
ALDH9A1, DDC, TPH1, TPH2

Identifier: GO:0042428
Synonyms: serotonin metabolism
Parent terms: is a phenol-containing compound metabolic process; is a indole-containing compound metabolic process
Child terms with annotated genes: serotonin biosynthetic process (3); serotonin catabolic process (1)
